Regulon: ZML2 binding targets
Species: Arabidopsis thaliana
Database: Plant Cistrome DAP-seq (O'Malley et al. 2016)
Family: C2C2gata
Product: ZIM-LIKE 2
GEO sample: GSM1925222
Assay: DAP-seq on native, methylated leaf genomic DNA
Peaks: 358
Target rule: peak summit from 1,000 bp upstream to 200 bp downstream of the gene start

Genes with a peak near their start (73):
AGP6, ARAD1, ARI3, ARPC3, ASG7, ASY1, AT1G10090, AT1G12870, AT1G13230, AT1G15320, AT1G19070, AT1G22160, AT1G24060, AT1G50820, AT1G67390, AT1G67855, AT1G76878, AT2G01023, AT2G08986, AT2G27650, AT2G32320, AT2G35830, AT2G39000, AT2G41970, AT2G42710,
AT2G47310, AT3G01260, AT3G04854, AT3G05100, AT3G25290, AT3G29010, AT3G29070, AT3G50685, AT3G58320, AT3G63220, AT4G01030, AT4G01040, AT4G02450, AT4G13180, AT4G25635, AT4G30970, AT4G35130, AT4G38490, AT5G07170, AT5G07572, AT5G37430, AT5G40320, AT5G42223, AT5G48800, AT5G51300,
AT5G53270, AT5G55570, AT5G55640, AT5G59760, AVA-P4, BZIP49, EIF4A-2, HD2B, HTR12, LOS1, MGP, MIR160a, NDF5, NUDT12, OVA5, PIRL6, PIRL9, PRA1.B5, PRN, SCAMP3, SDF2, UBC5, ZIP7
